# phosphatidylethanolamine biosynthetic process

Organism: Aspergillus nidulans FGSC A4
Source: Gene Ontology annotations
Aspect: biological process
Evidence codes: IBA biological aspect of ancestor; IEA electronic annotation

The chemical reactions and pathways resulting in the formation of phosphatidylethanolamine, any of a class of glycerophospholipids in which a phosphatidyl group is esterified to the hydroxyl group of ethanolamine.

Genes annotated directly (5):
- ANIA_00929 (putative choline kinase): involved in, IBA
- ANIA_10156 (putative ethanolamine kinase): involved in, IBA
- ANIA_11161 (phosphatidylserine decarboxylase family protein): involved in, IBA
- ANIA_04303 (ethanolamine-phosphate cytidylyltransferase): involved in, IBA; IEA
- ANIA_00910 (phosphatidylserine decarboxylase 1): involved in, IBA; IEA

Genes annotated directly: involved in, IEA (4):
ANIA_10701, ANIA_07989, PSD2, ANIA_06530

Identifier: GO:0006646
Synonyms: phosphatidylethanolamine anabolism; phosphatidylethanolamine biosynthesis; phosphatidylethanolamine formation; phosphatidylethanolamine synthesis
Parent terms: is a phosphatidylethanolamine metabolic process; is a glycerophospholipid biosynthetic process
